Gene list: PMC10887023__F2
Species: Homo sapiens
Database: Harmonizome dataset PFOCR Pathway Figure Associations 2024
Description: Gene interaction network of dyslexia and stress-associated genes (Pathway Figure Optical Character Recognition, )
Study: PMC10887023
Link: https://pfocr.wikipathways.org/figures/PMC10887023__F2.html
Set type: pathway
Association: protein-pathway associations extracted from figures in published literature
Measurement: association by literature curation

Genes (38):
- AKAP9 (A-kinase anchoring protein 9)
- AKR1B1 (aldo-keto reductase family 1 member B)
- CMIP (c-Maf inducing protein)
- CNTN2 (contactin 2)
- CNTNAP2 (contactin associated protein 2)
- CPE (carboxypeptidase E)
- CYP19A1 (cytochrome P450 family 19 subfamily A member 1)
- DCDC2 (doublecortin domain containing 2)
- DIP2A (DIP2 acetate--CoA ligase A)
- DNAAF4 (dynein axonemal assembly factor 4)
- EPB41L3 (erythrocyte membrane protein band 4.1 like 3)
- FKBP5 (FKBP prolyl isomerase 5)
- GCFC2 (GC-rich sequence DNA-binding factor 2)
- GPNMB (glycoprotein nmb)
- KIAA0319 (KIAA0319)
- KIAA0319L (KIAA0319 like)
- MANSC1 (MANSC domain containing 1)
- MANSC4 (MANSC domain containing 4)
- MIB1 (MIB E3 ubiquitin protein ligase 1)
- MRFAP1 (Morf4 family associated protein 1)
- MRGBP (MRG domain binding protein)
- MRPL19 (mitochondrial ribosomal protein L19)
- NR3C1 (nuclear receptor subfamily 3 group C member 1)
- NR3C2 (nuclear receptor subfamily 3 group C member 2)
- P2RY1 (purinergic receptor P2Y1)
- PAXBP1 (PAX3 and PAX7 binding protein 1)
- PCNT (pericentrin)
- PRMT2 (protein arginine methyltransferase 2)
- ROBO1 (roundabout guidance receptor 1)
- RP1L1 (RP1 like 1)
- S100B (S100 calcium binding protein B)
- SLC6A4 (solute carrier family 6 member 4)
- TFIP11 (tuftelin interacting protein 11)
- TMEM130 (transmembrane protein 130)
- TSC22D1 (TSC22 domain family member 1)
- TSC22D2 (TSC22 domain family member 2)
- TSC22D3 (TSC22 domain family member 3)
- TSC22D4 (TSC22 domain family member 4)
